Organism: Homo sapiens
Source: TFLink, small-scale evidence

Targets (21):
- BCL6 (BCL6 transcription repressor): chromatin immunoprecipitation assay, inferred by curator [GTRD, ReMap, TRRUST]; PMID 22493372, 29087512, 29126285, 27924024
- BRCA1 (BRCA1 DNA repair associated): chromatin immunoprecipitation assay, inferred by curator [GTRD, IntAct_via_DoRothEA, ReMap, TRRUST]; PMID 29126285, 24234451, 17434164, 23339184, 27924024, 29087512
- CCR4 (C-C motif chemokine receptor 4): inferred by curator [IntAct_via_DoRothEA, TRRUST]; PMID 22493372, 29087512, 18071306, 24234451
- CLU (clusterin): chromatin immunoprecipitation assay, electrophoretic mobility shift assay, inferred by curator [GTRD, HTRI, ReMap, TRRUST]; PMID 29126285, 10406964, 27924024, 29087512, 22900683
- CNOT6 (CCR4-NOT transcription complex subunit 6): chromatin immunoprecipitation assay, inferred by curator [ReMap, TRRUST]; PMID 22493372, 29087512, 29126285
- FOSL1 (FOS like 1, AP-1 transcription factor subunit): chromatin immunoprecipitation assay, inferred by curator [FANTOM4_via_DoRothEA, GTRD, ReMap, TRRUST]; PMID 29126285, 20211142, 27924024, 13679379, 29087512
- IBSP (integrin binding sialoprotein): inferred by curator [TRRUST]; PMID 23485603, 29087512
- IL5 (interleukin 5): chromatin immunoprecipitation assay, inferred by curator [GTRD, ReMap, TRRUST]; PMID 29087512, 29126285, 27924024, 10491186
- IVL (involucrin): chromatin immunoprecipitation assay, electrophoretic mobility shift assay, inferred by curator [GTRD, HTRI, ReMap, TRRUST]; PMID 29126285, 10816578, 27924024, 29087512, 22900683
- MDM2 (MDM2 proto-oncogene): chromatin immunoprecipitation assay, inferred by curator [GTRD, ReMap, TRRUST]; PMID 22493372, 29087512, 29126285, 27924024
- MMP13 (matrix metallopeptidase 13): chromatin immunoprecipitation assay, inferred by curator [GTRD, ReMap, TFactS_via_DoRothea]; PMID 22761861, 29126285, 27924024, 16144844
- MYB (MYB proto-oncogene, transcription factor): inferred by curator [TRRUST]; PMID 22493372, 29087512
- NANOS2 (nanos C2HC-type zinc finger 2): inferred by curator [TRRUST]; PMID 12788789, 29087512
- NOCT (nocturnin): chromatin immunoprecipitation assay, inferred by curator [ReMap, TRRUST]; PMID 22493372, 29087512, 29126285
- NOS2 (nitric oxide synthase 2): inferred by curator [TRRUST]; PMID 12788789, 29087512
- PLAUR (plasminogen activator, urokinase receptor): chromatin immunoprecipitation assay, electrophoretic mobility shift assay, inferred by curator [GTRD, HTRI, TRRUST]; PMID 22900683, 29087512, 27924024, 11234878
- SOX4 (SRY-box transcription factor 4): inferred by curator [IntAct_via_DoRothEA]; PMID 23482931, 24234451
- TFF1 (trefoil factor 1): chromatin immunoprecipitation assay, inferred by curator [GTRD, IntAct_via_DoRothEA, ReMap]; PMID 19487245, 29126285, 27924024, 24234451
- TGFB1 (transforming growth factor beta 1): chromatin immunoprecipitation assay, inferred by curator [GTRD, ReMap, TRRUST]; PMID 10843986, 29087512, 29126285, 27924024
- TIMP1 (TIMP metallopeptidase inhibitor 1): chromatin immunoprecipitation assay, inferred by curator [GTRD, ReMap, TRRUST]; PMID 11337499, 29087512, 29126285, 27924024
- UGT2B15 (UDP glucuronosyltransferase family 2 member B15): chromatin immunoprecipitation assay, electrophoretic mobility shift assay, inferred by curator [GTRD, HTRI, IntAct_via_DoRothEA, TRRUST]; PMID 24234451, 19487245, 27924024, 29087512, 22900683

Transcription factor: FOSL2 (FOS like 2, AP-1 transcription factor subunit)
